# multivesicular body assembly (GO:0036258)

Organism: Homo sapiens
Source: miEAA, GO Annotations indirect mature

microRNAs (509):
hsa-let-7b-5p, hsa-let-7c-3p, hsa-let-7e-5p, hsa-miR-1-3p, hsa-miR-103a-3p, hsa-miR-106a-5p, hsa-miR-106b-5p, hsa-miR-107, hsa-miR-10a-5p, hsa-miR-10b-5p, hsa-miR-1183, hsa-miR-1185-5p, hsa-miR-1199-5p, hsa-miR-122-5p, hsa-miR-1224-3p, hsa-miR-1225-3p, hsa-miR-1228-5p, hsa-miR-1233-3p, hsa-miR-1236-5p, hsa-miR-124-3p, hsa-miR-1247-3p, hsa-miR-1249-5p, hsa-miR-1253, hsa-miR-1255a, hsa-miR-1255b-5p,
hsa-miR-1256, hsa-miR-125a-3p, hsa-miR-125b-5p, hsa-miR-126-5p, hsa-miR-1260a, hsa-miR-1260b, hsa-miR-1273h-3p, hsa-miR-1273h-5p, hsa-miR-1275, hsa-miR-1277-3p, hsa-miR-1277-5p, hsa-miR-1278, hsa-miR-128-3p, hsa-miR-1281, hsa-miR-1286, hsa-miR-129-5p, hsa-miR-1290, hsa-miR-1292-3p, hsa-miR-1296-3p, hsa-miR-1303, hsa-miR-130a-3p, hsa-miR-130b-3p, hsa-miR-130b-5p, hsa-miR-1321, hsa-miR-1323,
hsa-miR-1324, hsa-miR-133a-3p, hsa-miR-133b, hsa-miR-1343-3p, hsa-miR-141-3p, hsa-miR-141-5p, hsa-miR-142-3p, hsa-miR-147a, hsa-miR-148a-3p, hsa-miR-148b-3p, hsa-miR-149-3p, hsa-miR-152-3p, hsa-miR-155-5p, hsa-miR-15a-5p, hsa-miR-15b-5p, hsa-miR-16-1-3p, hsa-miR-16-5p, hsa-miR-17-5p, hsa-miR-181a-2-3p, hsa-miR-181a-5p, hsa-miR-181b-5p, hsa-miR-181c-5p, hsa-miR-181d-5p, hsa-miR-1825, hsa-miR-1827,
hsa-miR-183-3p, hsa-miR-185-3p, hsa-miR-186-5p, hsa-miR-18a-5p, hsa-miR-190a-3p, hsa-miR-1915-3p, hsa-miR-192-3p, hsa-miR-192-5p, hsa-miR-194-3p, hsa-miR-195-5p, hsa-miR-1976, hsa-miR-199a-3p, hsa-miR-199b-3p, hsa-miR-19a-3p, hsa-miR-19b-3p, hsa-miR-205-3p, hsa-miR-20a-5p, hsa-miR-20b-5p, hsa-miR-21-5p, hsa-miR-215-5p, hsa-miR-216a-3p, hsa-miR-218-5p, hsa-miR-219a-1-3p, hsa-miR-222-5p, hsa-miR-223-3p,
hsa-miR-2278, hsa-miR-23a-3p, hsa-miR-23a-5p, hsa-miR-23b-3p, hsa-miR-23b-5p, hsa-miR-24-3p, hsa-miR-2467-3p, hsa-miR-25-3p, hsa-miR-2682-3p, hsa-miR-26b-5p, hsa-miR-28-5p, hsa-miR-2909, hsa-miR-296-5p, hsa-miR-298, hsa-miR-301a-3p, hsa-miR-301b-3p, hsa-miR-3065-3p, hsa-miR-30a-3p, hsa-miR-30b-3p, hsa-miR-30c-1-3p, hsa-miR-30c-2-3p, hsa-miR-30d-3p, hsa-miR-30e-3p, hsa-miR-31-3p, hsa-miR-3122,
hsa-miR-3125, hsa-miR-3129-5p, hsa-miR-3139, hsa-miR-3154, hsa-miR-3166, hsa-miR-3167, hsa-miR-3174, hsa-miR-3175, hsa-miR-3177-5p, hsa-miR-3179, hsa-miR-3182, hsa-miR-3189-5p, hsa-miR-3190-5p, hsa-miR-32-3p, hsa-miR-32-5p, hsa-miR-3202, hsa-miR-320a-3p, hsa-miR-324-3p, hsa-miR-328-3p, hsa-miR-329-3p, hsa-miR-331-3p, hsa-miR-339-5p, hsa-miR-33a-5p, hsa-miR-340-5p, hsa-miR-34a-5p,
hsa-miR-34b-3p, hsa-miR-34c-3p, hsa-miR-34c-5p, hsa-miR-3606-5p, hsa-miR-3612, hsa-miR-3613-3p, hsa-miR-3614-5p, hsa-miR-3616-5p, hsa-miR-3617-3p, hsa-miR-3617-5p, hsa-miR-362-3p, hsa-miR-3622a-3p, hsa-miR-3622b-3p, hsa-miR-363-3p, hsa-miR-3646, hsa-miR-3652, hsa-miR-3659, hsa-miR-3662, hsa-miR-3665, hsa-miR-3666, hsa-miR-3668, hsa-miR-367-3p, hsa-miR-3675-3p, hsa-miR-3678-3p, hsa-miR-3679-5p,
hsa-miR-3681-3p, hsa-miR-3689a-3p, hsa-miR-3689b-3p, hsa-miR-3689c, hsa-miR-3689d, hsa-miR-369-3p, hsa-miR-3691-5p, hsa-miR-371a-5p, hsa-miR-371b-5p, hsa-miR-372-5p, hsa-miR-373-5p, hsa-miR-374c-5p, hsa-miR-375-3p, hsa-miR-376a-2-5p, hsa-miR-376b-5p, hsa-miR-376c-5p, hsa-miR-377-5p, hsa-miR-378a-3p, hsa-miR-378b, hsa-miR-378c, hsa-miR-378d, hsa-miR-378e, hsa-miR-378f, hsa-miR-378h, hsa-miR-378i,
hsa-miR-383-3p, hsa-miR-3911, hsa-miR-3912-5p, hsa-miR-3913-5p, hsa-miR-3916, hsa-miR-3924, hsa-miR-3926, hsa-miR-3928-3p, hsa-miR-3929, hsa-miR-3934-5p, hsa-miR-3935, hsa-miR-3937, hsa-miR-3941, hsa-miR-3943, hsa-miR-421, hsa-miR-422a, hsa-miR-423-3p, hsa-miR-424-5p, hsa-miR-4262, hsa-miR-4270, hsa-miR-4271, hsa-miR-4276, hsa-miR-4278, hsa-miR-4279, hsa-miR-4282,
hsa-miR-4295, hsa-miR-4303, hsa-miR-4310, hsa-miR-432-5p, hsa-miR-4323, hsa-miR-4421, hsa-miR-4430, hsa-miR-4433a-3p, hsa-miR-4441, hsa-miR-4446-5p, hsa-miR-4447, hsa-miR-4449, hsa-miR-4452, hsa-miR-4468, hsa-miR-4472, hsa-miR-4476, hsa-miR-4478, hsa-miR-4480, hsa-miR-4485-5p, hsa-miR-4487, hsa-miR-4492, hsa-miR-4498, hsa-miR-449a, hsa-miR-449b-5p, hsa-miR-450a-1-3p,
hsa-miR-4510, hsa-miR-4514, hsa-miR-4519, hsa-miR-4525, hsa-miR-4534, hsa-miR-454-3p, hsa-miR-455-3p, hsa-miR-4635, hsa-miR-4638-3p, hsa-miR-4645-5p, hsa-miR-4649-3p, hsa-miR-4659a-3p, hsa-miR-4659b-3p, hsa-miR-4662a-5p, hsa-miR-4663, hsa-miR-4665-5p, hsa-miR-4668-3p, hsa-miR-4670-3p, hsa-miR-4671-3p, hsa-miR-4673, hsa-miR-4676-5p, hsa-miR-4684-5p, hsa-miR-4690-5p, hsa-miR-4692, hsa-miR-4693-3p,
hsa-miR-4697-3p, hsa-miR-4698, hsa-miR-4707-3p, hsa-miR-4709-5p, hsa-miR-4712-3p, hsa-miR-4714-3p, hsa-miR-4722-3p, hsa-miR-4722-5p, hsa-miR-4723-5p, hsa-miR-4724-3p, hsa-miR-4725-3p, hsa-miR-4728-5p, hsa-miR-4731-5p, hsa-miR-4739, hsa-miR-4747-5p, hsa-miR-4752, hsa-miR-4753-3p, hsa-miR-4755-5p, hsa-miR-4756-3p, hsa-miR-4756-5p, hsa-miR-4758-3p, hsa-miR-4765, hsa-miR-4768-3p, hsa-miR-4771, hsa-miR-4775,
hsa-miR-4778-3p, hsa-miR-4789-3p, hsa-miR-4789-5p, hsa-miR-4795-3p, hsa-miR-4797-5p, hsa-miR-4802-5p, hsa-miR-483-3p, hsa-miR-484, hsa-miR-485-5p, hsa-miR-488-3p, hsa-miR-493-5p, hsa-miR-496, hsa-miR-497-5p, hsa-miR-498-5p, hsa-miR-4999-3p, hsa-miR-5001-5p, hsa-miR-5004-5p, hsa-miR-5006-3p, hsa-miR-500a-3p, hsa-miR-500b-3p, hsa-miR-5010-5p, hsa-miR-5011-5p, hsa-miR-505-5p, hsa-miR-509-5p, hsa-miR-5094,
hsa-miR-513c-5p, hsa-miR-514b-5p, hsa-miR-5186, hsa-miR-518c-5p, hsa-miR-5196-5p, hsa-miR-519a-3p, hsa-miR-519b-3p, hsa-miR-519c-3p, hsa-miR-519d-3p, hsa-miR-526b-3p, hsa-miR-526b-5p, hsa-miR-532-3p, hsa-miR-541-3p, hsa-miR-544b, hsa-miR-548ae-3p, hsa-miR-548ah-3p, hsa-miR-548aj-3p, hsa-miR-548am-3p, hsa-miR-548aq-3p, hsa-miR-548au-3p, hsa-miR-548e-5p, hsa-miR-548j-3p, hsa-miR-548m, hsa-miR-548o-3p, hsa-miR-548s,
hsa-miR-548x-3p, hsa-miR-555, hsa-miR-5582-3p, hsa-miR-5586-3p, hsa-miR-5587-5p, hsa-miR-5681a, hsa-miR-5698, hsa-miR-5699-3p, hsa-miR-5699-5p, hsa-miR-571, hsa-miR-573, hsa-miR-574-5p, hsa-miR-575, hsa-miR-578, hsa-miR-591, hsa-miR-593-3p, hsa-miR-603, hsa-miR-6077, hsa-miR-6081, hsa-miR-6086, hsa-miR-6127, hsa-miR-6129, hsa-miR-6130, hsa-miR-6133, hsa-miR-6134,
hsa-miR-615-3p, hsa-miR-616-5p, hsa-miR-6165, hsa-miR-625-5p, hsa-miR-641, hsa-miR-642a-5p, hsa-miR-644a, hsa-miR-6499-3p, hsa-miR-650, hsa-miR-6500-3p, hsa-miR-6502-3p, hsa-miR-6509-3p, hsa-miR-6510-5p, hsa-miR-6513-5p, hsa-miR-6515-3p, hsa-miR-6515-5p, hsa-miR-6516-5p, hsa-miR-652-3p, hsa-miR-654-5p, hsa-miR-655-3p, hsa-miR-660-3p, hsa-miR-665, hsa-miR-6724-5p, hsa-miR-6727-3p, hsa-miR-6730-5p,
hsa-miR-6731-5p, hsa-miR-6732-3p, hsa-miR-6733-3p, hsa-miR-6740-3p, hsa-miR-6742-3p, hsa-miR-6744-5p, hsa-miR-6746-5p, hsa-miR-6747-3p, hsa-miR-6748-3p, hsa-miR-6751-3p, hsa-miR-6754-5p, hsa-miR-6760-3p, hsa-miR-6764-5p, hsa-miR-6765-3p, hsa-miR-6769a-3p, hsa-miR-6770-5p, hsa-miR-6771-3p, hsa-miR-6773-5p, hsa-miR-6777-3p, hsa-miR-6779-5p, hsa-miR-6780a-3p, hsa-miR-6780a-5p, hsa-miR-6780b-5p, hsa-miR-6781-3p, hsa-miR-6783-3p,
hsa-miR-6783-5p, hsa-miR-6785-5p, hsa-miR-6788-5p, hsa-miR-6789-5p, hsa-miR-6791-3p, hsa-miR-6797-5p, hsa-miR-6799-5p, hsa-miR-6804-3p, hsa-miR-6805-5p, hsa-miR-6808-5p, hsa-miR-6818-3p, hsa-miR-6818-5p, hsa-miR-6819-3p, hsa-miR-6824-5p, hsa-miR-6825-5p, hsa-miR-6829-3p, hsa-miR-6838-5p, hsa-miR-6846-5p, hsa-miR-6847-5p, hsa-miR-6848-5p, hsa-miR-6849-3p, hsa-miR-6851-5p, hsa-miR-6852-5p, hsa-miR-6854-3p, hsa-miR-6858-3p,
hsa-miR-6859-5p, hsa-miR-6867-5p, hsa-miR-6870-5p, hsa-miR-6873-5p, hsa-miR-6876-5p, hsa-miR-6877-3p, hsa-miR-6880-5p, hsa-miR-6881-3p, hsa-miR-6882-5p, hsa-miR-6883-5p, hsa-miR-6884-5p, hsa-miR-6893-5p, hsa-miR-6895-3p, hsa-miR-7-5p, hsa-miR-708-5p, hsa-miR-7106-5p, hsa-miR-7108-3p, hsa-miR-7109-3p, hsa-miR-7111-3p, hsa-miR-7111-5p, hsa-miR-7152-5p, hsa-miR-7157-5p, hsa-miR-7160-5p, hsa-miR-7162-3p, hsa-miR-744-5p,
hsa-miR-7515, hsa-miR-759, hsa-miR-760, hsa-miR-762, hsa-miR-764, hsa-miR-765, hsa-miR-766-5p, hsa-miR-7845-5p, hsa-miR-7847-3p, hsa-miR-7850-5p, hsa-miR-7851-3p, hsa-miR-7854-3p, hsa-miR-7977, hsa-miR-8056, hsa-miR-8064, hsa-miR-8065, hsa-miR-8077, hsa-miR-8082, hsa-miR-8085, hsa-miR-8485, hsa-miR-873-5p, hsa-miR-876-5p, hsa-miR-877-3p, hsa-miR-877-5p, hsa-miR-887-5p,
hsa-miR-888-5p, hsa-miR-9-5p, hsa-miR-92a-3p, hsa-miR-92b-3p, hsa-miR-93-5p, hsa-miR-935, hsa-miR-936, hsa-miR-939-3p, hsa-miR-940
